Organism: Homo sapiens
Source: Harmonizome dataset CTD Gene-Chemical Interactions
Set type: chemical
Association: gene-chemical associations by manual literature curation
Measurement: association by literature curation

Genes (68):
GATA3, GSTA4, XPO1, CYP2B6, CYP2A13, BCL2, MYC, TP53, RELA, MAPK1, CYP3A4, MAP2K2, AKT1, RAF1, UGT2B7, CYP2C19, CREB1, NFKBIA, CXCL8, SLC19A2, FASN, PTGS2, HMOX1, STAT1, KRAS,
CDKN2A, CYB5A, MKI67, CYP1A1, MAPK3, AKR1C2, EIF4EBP1, AKR1C4, CYP1B1, RB1, HPRT1, CDK4, BIRC3, PRDX6, DHRS7, EGFR, CCL2, DHRS3, UGT1A4, IL6, SLC19A3, CDKN1A, BIRC5, CCND1, CYP2E1,
CHRNA7, COL6A1, CDK6, CDKN1B, GSK3A, H2AX, AKR1C1, CYP2D6, NFKB1, CBR1, ABCC2, MAP2K1, CYP2A6, BAD, ATF1, CYP1A2, ODC1, GSK3B

Gene list: 4-(N-methyl-N-nitrosamino)-1-(3-pyridyl)-1-butanone
Link: http://ctdbase.org/detail.go?type=chem&acc=C016583
